Organism: Homo sapiens
Source: ChEA3 tissue library, upper GI
Content: genes co-expressed with the factor in samples of this tissue

Co-expressed genes (300):
LRTM2, CRISP1, OTP, AC000081.2, RP11-252O18.3, HNRNPCL1, RPS17P14, NLRP14, RP11-407N8.4, RP11-35D5.4, ANKRD30BP1, ANKRD34C, FDPSP3, NXF3, NIFKP7, RP11-83M16.4, RP3-466I7.1, RP11-298A10.1, SLC5A4P1, LCA5L, SHISAL2B, RP11-709P2.1, KCNH3, OR7E59P, RP11-397E7.1,
RP11-562I5.1, RP11-355K23B.1, FDX1, MRLN, CR769776.3, CR848007.5, ZPBP, RPS7P4, SLC8A2, ACTG1P21, RPS4XP18, HMGB1P4, PIPOX, ZFAND4, CR2, UCHL5, FAM181A, RP11-128B16.5, MTCO3P13, AL596220.1, RP11-367G18.2, NLN, PHC1P1, RP11-691N7.6, ACTBP11,
LEKR1, LIAS, ZNF814, KCNMB4, HSPB1P1, CATSPER2P1, RPL12P14, SAXO4, ZNF3, C1QTNF4, LSM12P1, PTS, TUBB1, GAPDHP63, ZXDA, OR7E37P, PELO, FABP6, CTB-33G10.1, SMARCA1, RPL5P10, ADH6, RP11-436H11.1, GCK, RP11-480I12.2,
ADAMTS18, ZNF44, RP11-872D17.8, HMSD, ZNF771, NPIPB7, ATP5MC2P1, DHX30, MRPS17P1, FBXO11, CFAP53P1, LAMTOR4, MTCYBP12, RP11-312A15.3, RP11-570G20.1, INTS4, CCDC78, RP11-433A19.2, RPL7AP28, PRPSAP2, RANP4, FAM174A, MYBL1, LRRC41, MAP3K15,
SMTNL2, POU5F1, DCLRE1A, HMGB1P11, ODAD4, LPO, TPM4P1, NDUFB5P1, ENOX2, NUDT2, CYP3A51P, RPL12P6, NUP93, POFUT3, YIPF5, KRTAP4-16, PCDHB18P, PCNX4, RP11-874G11.1, AP000721.4, RRAGC, SNRPCP8, RP11-317G22.2, H2BC27P, DUTP8,
COQ8B, RP11-925D8.1, AC006445.7, CACNG3, RP11-200A13.2, RP11-242C24.2, RP11-463D19.2, PRRX2, NMD3P1, MTCYBP18, TMEM89, CTD-3035D6.1, POMC, SLC30A9, PSMA2P3, RPL35AP35, EN2, TLE1P1, AC009060.2, C1orf159, ATP5MJ, RAD17, ACTR3B, RPL7P38, CFAP95,
CIBAR2, INHBE, DRC2, ZNF536, ZNF555, ENPEP, KCNAB2, RP11-112N23.1, RP11-90D4.4, MYOM1, CDH12P1, CDH12P3, RP11-974F13, RP11-267J23.1, NGRN, RP11-490K7.4, BAAT, TPRN, RP3-454G6.2, LOXL1, RPL7P7, WDR38, RP1-95L4.3, PALM3, PYCARD,
ENPP6, STEAP1B, WSB2, PYURF, RP11-974F13.1, SSX5, RFTN2, POMT1, RPL36P2, TSGA10, RP11-463O9.1, ACAD9, SPATA18, CDH12P4, RPL12P12, MRE11, SPATA32, FAR2P1, RP11-820K3.3, RPL36AP51, RPL35P9, ZNF724, RPL32P31, CEBPZOS, XPNPEP3,
FAM27B, RP11-548N1.1, CEP97, RPL24P7, NDUFA8, SPACA9, ZCCHC7, SEC14L4, ADGRG2, RP11-715I4.1, MALRD1, RP11-597G23.1, RP11-366M4.17, TP73, RP11-15B17.2, HDHD5, RBP1, APOBEC2, ZNF43, NDUFS6, EIF2S3B, AXDND1, C11orf96, ZNF394, ZMYND10,
OR7D2, UCP2, BRD4, DRC10, RAB3C, RBM7, RP11-492I2.1, MYCBPAP, FBXO40, PARP11, MAGI2, SPTSSA, MEAK7, RNFT2, DHRS13, NDUFA7, LZTS1, TMEM116, TMC2, PRDX6, PCDH20, PTPMT1, C17orf67, STOML3, DCST1,
PCCB, C11orf71, ADSS1, COQ10B, TMPRSS13, HSD11B1L, ZNF813, RP3-354N19.3, AC110926.4, LRRFIP1P1, CR392000.1, IFT20, DPF2, LOX, HSDL1, ZNF343, UBXN10, ADGRF2P, TRIQK, ASMT, HTRA3, ITPRIPL1, TMTC4, ABHD18, ZNF843,
NTHL1, ASB11, RPL18P11, MRPS9, MCRIP1, TRIL, RAB9A, ZYG11A, RAP1GDS1, FANCF, CEACAM21, MEIS1, RP11-49P4.7, MROH8, RABEPK, DDX52, TRPC3, SAMD4A, TPGS2, STAG3L4, AC004824.1, AC004824.2, PEX11G, SCAND1, ZNF850

Transcription factor: RORB (RAR related orphan receptor B)
